TEF (TEF transcription factor, PAR bZIP family member)
Homo sapiens, ChEA3 tissue library, endocrine glands

Content: genes co-expressed with the factor in samples of this tissue

Co-expressed genes (300):
CBX7, CDC50B, ZBTB4, EIF4E3, GPR27, AF186192.5, PLEKHB1, SPRYD3, RETREG2, SPINT2, TJP3, AP1M2, INPP5J, ADGRL1, DDR1, ATP9A, AC006449.1, AC006449.2, NBR1, ST14, PRSS16, GAA, FAAH2, SLIT3, CROT,
CLDN7, RIBC2, ABCA3, NFIC, CUX1, CSRP1, RAB11B, FBXW4, SOWAHA, DNAJB2, ZBTB22, MYH14, NUCB1, TSPAN9, ZNF575, ODAD4, TNK1, RTN3, ILDR1, FBP1, EPCAM, XXCOS-LUCA11.5, GPR107, ZNF837, CDH1,
RAB25, RNF38, ORMDL3, SACK1H, TXNDC11, CHST1, RUSF1, ANXA9, TMEM125, RING1, CPLANE2, TMEM129, MLLT6, SLC25A23, ZBTB42, STIM1, SHMT1, SLC38A10, ZMYND11, DGCR2, SATB1, SIGIRR, F11R, CRB3, ZER1,
CCNI, TEX261, ARF3, ZC3H7B, CDS1, TAPBPL, ITM2B, ATP5PBP5, CAMSAP3, C1orf210, ACTR1B, CDIPT, VN1R85P, CMTM4, B3GNT9, CYB561, MFSD6, ERBB2, ARHGAP44, DENND1C, ZNF204P, ARHGEF35, ISY1-RAB43, MYO1D, SLC12A4,
UBTF, TNRC18, MAP7, CAPG, UPK3A, PLXNB2, ERLIN2, FSCN2, PTPN21, DMRT3, METRNL, RAB5B, RXRA, ELMO3, ZNF219, RP5-1187M17.10, TMC4, H1-0, CLDN4, DLG3, EIF3C, C11orf52, DNASE2, MMP15, DDAH2,
ESRP1, TOM1L2, C2CD4D, TJP2, NHLRC1, GNL1, POLDIP3, KDF1, TMBIM1, USF2, CTD-2331H12.5, CSNK1D, RP11-848P1.7, CNKSR1, LRP11, SGPP2, ENPP4, ANXA7, MED29, HABP4, TATDN2, MEF2D, RAB11FIP3, PMEL, LLGL2,
DAP, GMIP, PRSS8, BCL2L2, DYNLRB2, PCYOX1, CTDSP2, ZDHHC5, FA2H, ACSS3, ZNF664, OR7E14P, NDFIP1, HMCES, PEX5, TIGD4, CNDP2, BX842568.2, CD9, CLIC6, WDTC1, ABCA2, ANOS1, PYGO2, DNAL4,
SH3BGRL2, CBY3, EMC10, HOOK1, SLC44A2, CDC42BPG, DYNC2I2, ZNF865, STK16, DAB2IP, PGAP3, CABIN1, NAP1L2, APH1A, KRTCAP3, RPS6KA2, SAP30L, MVB12B, ABHD12, ZNF319, LMBRD1, NINJ1, UPF1, TGOLN2, FYCO1,
TTC9, PTPA, PATZ1, SHTN1, WFDC2, ALKAL1, LSM14A, PHC1P1, ADAP1, PIK3IP1, NPM2, FOXJ2, GCNT1, PRKCSH, PER3, ARHGEF16, HIP1R, PDE4A, CRACDL, GLTPD2, LBH, EFCAB14, LRPAP1, SLC39A7, PPFIBP2,
MBP, HNRNPUL2, RCBTB1, THRA, ENPP5, GPR143, RNF180, SSH3, SRPRA, RBBP8NL, JADE2, GORASP1, RXRB, XBP1, LSR, TMEM37, TRAPPC9, XPC, FUCA1, RALY, CTSZ, TNFSF13, TPD52, LPAR2, RAI1,
HCG4, FKBP8, TMEM9B, NAGA, AKAP3, RNF187, CTNND1, HLA-A, UNC119B, C16orf96, ATP8B1, S100A14, ZDHHC2, PHF1, SMARCA2, RGS14, TBCD, SNX18, SLC17A5, AKAP1, ZNF740, TMEM141, AMOT, RRBP1, TOB2,
IQCE, NUMA1, COBL, MAPK13, GMPR2, LARP1, OS9, HLA-C, ST6GALNAC2, HTATSF1, CCNO, TDRD5, DTNB, SPINT1, EEIG1, FBXL16, KLHL22, CYP39A1, TLE5, HEY2, HIRA, MFSD6L, DMTN, MGAT4A, MLLT1
